Organism: Mus musculus
Source: Alliance of Genome Resources disease annotations
Evidence codes: IEA electronic annotation; TAS traceable author statement

Associated genes (5):
- Add1 (adducin 1): implicated via orthology, IEA based on ADD1 (Hsa)
- Igf1r (insulin-like growth factor I receptor): marker via orthology, IEA based on Igf1r (Rno)
- Kit (Kit proto-oncogene receptor tyrosine kinase): marker via orthology, IEA based on Kit (Rno)
- Lrp1 (low density lipoprotein receptor-related protein 1): implicated, TAS (Lrp1<b2b1554Clo>)
- Nos2 (nitric oxide synthase 2, inducible): marker via orthology, IEA based on Nos2 (Rno)

Disease: gastroschisis
A congenital defect with major fissure in the ABDOMINAL WALL lateral to, but not at, the UMBILICUS. This results in the extrusion of VISCERA. Unlike OMPHALOCELE, herniated structures in gastroschisis are not covered by a sac or PERITONEUM.
Identifier: DOID:11044
Synonyms: congenital fissure of the abdominal cavity; gastroschises
Parent terms: is a physical disorder; is a Abdominal Hernia; is a Musculoskeletal Abnormalities
